# Cancer stem cell, Thyroid, Thyroid Cancer

Organism: Homo sapiens
Source: CellMarker 2.0
Tissue: Thyroid
Condition: Thyroid Cancer

Marker genes (1):
- Nestin: experiment (PMID 26772823)

Papers: Cancer stem-like cell behavior in anaplastic thyroid cancer: A challenging dilemma. Life sciences 2016 (PMID 26772823)
